Organism: Drosophila melanogaster
Source: Alliance of Genome Resources disease annotations
Evidence codes: IEA electronic annotation

Associated genes (1):
- DNAlig3 (DNA ligase 3): implicated via orthology, IEA based on LIG3 (Hsa)

Disease: mitochondrial DNA depletion syndrome 20
A mitochondrial DNA depletion syndrome characterized by variable neurogastrointestinal encephalopathy including severe gastrointestinal dysmotility, neurogenic bladder, muscle weakness and atrophy, headaches, stroke-like episodes, seizures, pyramidal signs, and learning difficulties or cognitive decline that has material basis in compound heterozygous mutation in the LIG3 gene on chromosome 17q12.
Identifier: DOID:0070451
Synonyms: LIG3-RELATED CONDITION; mitochondrial DNA depletion syndrome 20 (MNGIE type); mitochondrial neurogastrointestinal encephalomyopathy syndrome, LIG3-related; MTDPS20
Parent terms: is a autosomal recessive disease; is a mitochondrial DNA depletion syndrome; is a Mitochondrial DNA Depletion Syndrome, MNGIE Type
